# transmembrane protein transporter activity

Organism: Danio rerio
Source: Gene Ontology annotations
Aspect: molecular function
Evidence codes: IBA biological aspect of ancestor; IEA electronic annotation; TAS traceable author statement

Enables the transfer of a protein from one side of a membrane to the other.

Genes annotated directly (6):
- sec61a1b (SEC61 translocon subunit alpha 1b): enables, IBA
- sec61g (SEC61 translocon subunit gamma): enables, IEA; IBA
- timm17b (translocase of inner mitochondrial membrane 17 homolog B (yeast)): contributes to, IBA
- timm22 (translocase of inner mitochondrial membrane 22 homolog (yeast)): enables, IBA; IEA
- timm23a (translocase of inner mitochondrial membrane 23 homolog a (yeast)): enables, TAS PMID:12191765; IEA; IBA
- tomm40 (translocase of outer mitochondrial membrane 40 homolog (yeast)): enables, IEA; IBA

Identifier: GO:0008320
Synonyms: protein transmembrane transporter activity
Parent terms: is a macromolecule transmembrane transporter activity; is a protein transporter activity
Child terms with annotated genes: protein-transporting ATPase activity (1)
